GO2001237 negative regulation of extrinsic apoptotic signaling pathway
Mus musculus, miEAA, miRWalk GO mature

microRNAs (7):
mmu-miR-30e-5p, mmu-miR-340-5p, mmu-miR-351-5p, mmu-miR-362-5p, mmu-miR-298-5p, mmu-miR-124-3p, mmu-miR-155-5p
